Compound: PD182720
Species: Homo sapiens
Database: Probes & Drugs

Targets (11):
- CYP1A2 (cytochrome P450 family 1 subfamily A member 2): biochemical pActivity 5.4
- CYP2B6 (cytochrome P450 family 2 subfamily B member 6): biochemical pActivity 4.87
- CYP2C19 (cytochrome P450 family 2 subfamily C member 19): biochemical pActivity 5.12
- CYP2C9 (cytochrome P450 family 2 subfamily C member 9): biochemical pActivity 5.98
- CYP2D6 (cytochrome P450 family 2 subfamily D member 6 (gene/pseudogene)): biochemical pActivity 4.49
- CYP3A4 (cytochrome P450 family 3 subfamily A member 4): biochemical pActivity 5.8
- ESR1 (estrogen receptor 1): biochemical pActivity 6.64
- ESR2 (estrogen receptor 2): biochemical pActivity 7.52
- HSD17B1 (hydroxysteroid 17-beta dehydrogenase 1): biochemical pActivity 6.94; cellular pActivity 6.64
- HSD17B2 (hydroxysteroid 17-beta dehydrogenase 2): biochemical pActivity 5.25
- PPO2: biochemical pActivity 5.19
